# hsa-miR-1224-5p

Organism: Homo sapiens
Source: Harmonizome dataset TargetScan Predicted Conserved microRNA Targets
Set type: microRNA
Association: target gene-microRNA associations predicted using conserved miRNA seed sequences
Measurement: association by computational motif search

Genes (161):
LBP, SYNPO2, UBAP2L, NEUROD4, NIPA2, RHOBTB3, OGFOD1, DCLK1, ITSN1, SAMD12, INAVA, SND1, MANBA, SESTD1, ACVR2B, GPSM3, CLEC4F, SUN1, FNDC3B, PPP1R9B, METAP1, DVL3, INHBE, MED20, QTMAN,
ORC2, CCDC149, TLCD2, SDF2L1, FADS1, MB21D2, ZBTB41, GLRX3, PHOX2A, SKP1, RHOQ, THSD7A, CAPN5, ST8SIA3, KLF3, DYRK1A, SYT14, ATOH7, GLUD1, TTC14, SMIM21, H3-3B, GRIN3A, SCML4, NOVA1,
UBE2W, RAB2A, HOXC10, HCN3, KPNA1, EMID1, PIGR, ZC2HC1C, RTL5, CSNK1G1, MMP16, KCNK3, MYSM1, WNT4, DCUN1D4, KLHL15, CYTH4, ADCY2, CDK6, HNRNPU, SPTBN1, PDK2, AMD1, SLC7A14, MYO18A,
SLC16A2, ZNF805, FGF1, SLC9A5, NT5DC3, KDM5C, EPN3, USH1G, ELFN2, HAPSTR1, PKD1, PANK1, RUNX1T1, XPO1, PTP4A2, NKAIN2, SLC35E4, GPD1, ABHD13, SLC22A15, DDX3X, BAG1, ZNF275, IER5L, ATRX,
MAPK10, SNX21, IPO5, ZNF652, EYA4, NOL4L, GFUS, INSR, PLCD4, ALPK3, SEMA5A, TAF9B, CASC3, RAI1, ULK3, FGFR1, ADGRL2, HTRA3, RNASEH2C, LZTS3, FNDC5, SIN3A, HIPK2, WWTR1, HCN4,
ESS2, PRPF40A, KIAA0040, KIF21B, MNT, KCNA1, CELF2, ZNF629, TRIM44, CCNP, PTGR3, MLEC, MBTPS2, KMT2D, CPEB2, SP1, PHETA1, NUFIP2, CHIC1, ZBTB47, ZFP91, SIPA1L3, TMEM86A, AGFG1, NRK,
PLXNA1, TENT4B, RAB3B, CREB1, NFIB, THRB, LUZP1, UTP25, ENAH, RIMS4, CPLX2

Link: http://www.targetscan.org/cgi-bin/targetscan/vert_70/targetscan.cgi?mirg=hsa-miR-1224-5p
